GO0034374 low density lipoprotein particle remodeling
Mus musculus, miEAA, miRWalk GO mature

microRNAs (5):
- mmu-let-7b-5p
- mmu-miR-122-5p
- mmu-miR-19b-3p
- mmu-miR-24-3p
- mmu-miR-33-5p
